# Hypotrichosis simplex

Organism: Homo sapiens
Source: Enrichr library Rare Diseases AutoRIF ARCHS4 Predictions
Set type: genes associated with a disease
Resource: https://amp.pharm.mssm.edu/geneshot/

Genes (200):
ENY2, ASPRV1, DSC3, SARNP, PSMB6, PFDN4, ATP5MG, WFDC5, PSORS1C2, TMA7, KRT1, ESRP2, MRPL33, EPHX3, POLR2K, RPL41, PET100, COX17, TCHHL1, KRT77, UQCC5, RPS14, TMEM258, GJB6, KRT2,
NME1, TMEM97, RPA3, CAPNS2, SSB, TRIM29, NOP10, COX7B, NDUFA12, POLR2F, GMNN, NIPAL1, LORICRIN, KRT25, KPLCE, SEM1, MRPL13, GTF2A2, PBDC1, MMACHC, ESRP1, COX7C, SSBP1, SPRR4, ELOC,
MT-CO2, RAN, KRTAP9-3, KRT71, AADACL3, NDUFS5, SNRPG, PCLAF, ATP5MJ, UQCC2, CENPN, MRPL20, ATP5PF, ELOVL3, PRR9, TRAPPC2L, ELOB, MGST1, PRICKLE4, USP44, KRT31, RPL39L, MRPL51, PNLIPRP3, DPY30,
FLG2, KNOP1, LY6G6C, OSTC, PSAPL1, PSMA4, SNRPD3, KRT14, CNIH4, NDUFC2-KCTD14, KRTAP3-1, ANAPC11, KRT79, KRTAP4-7, RPP30, KRT83, KRTAP26-1, DGAT2L6, SBSN, ATP5MF, SLIRP, PERP, TCHH, KRT33B, SNRPD1,
RBIS, LCE2D, RPLP1, KRT35, DCD, UQCR10, PSMA2, POU5F1B, NDUFC1, NDUFB1, FKBP3, NDUFB3, TRMT112, RPS27L, RPL36, KRTAP1-5, RP11-486M3.3, HMGN3, NDUFB4, KRT27, LGALS7, RP4-613B23.5, GGCT, RTRAF, DSP,
KRTAP16-1, COMMD6, TMA16, LYPD3, RPL35A, LSM3, PSMA3, IMMP1L, TATDN1, CYB5A, CALML5, KRT85, DSG1, SMIM26, PSMB5, COX6A1, SUMO1, UQCRQ, ATP6V1C2, CERS3, SNRPD2, KLK7, BEX3, POLR2I, SS18L2,
LARP7, CKS1B, DMKN, MRPL50, PDCD5, COX16, EXOSC8, LSM5, SEC14L6, KRTDAP, TIMM8B, CKS2, HSPE1, HMGB3, COXFA4, CST6, MAGOHB, TOMM5, SNRPB2, RPS27A, KRT74, ATP5MK, GSDMA, POLR3G, HR,
AWAT2, TPRKB, ROMO1, PLA2G2F, SUMO2, PM20D1, MRPL22, COX7A2, NDUFB6, EEF1E1, H2AZ1, MRPS18C, VSIG8, TXNDC17, KRT33A, SF3B6, KRTAP1-1, RBX1, LGALS7B, LSM6, ZNF750, RPL34, RPL17-C18orf32, MICOS10, POMP
